argininosuccinate lyase activity
Xenopus tropicalis, Gene Ontology annotations

Catalysis of the reaction: N-(L-arginino)succinate = fumarate + L-arginine.

Identifier: GO:0004056
Parent terms: is a amidine-lyase activity
Aspect: molecular function
Evidence codes: IBA biological aspect of ancestor; IEA electronic annotation

Genes annotated directly (1):
- asl (argininosuccinate lyase): enables, IEA; IBA
